Organism: Xenopus tropicalis
Source: Gene Ontology annotations
Aspect: molecular function
Evidence codes: IEA electronic annotation; ISS sequence or structural similarity

Genes annotated directly (2):
- atp8b1 (ATPase phospholipid transporting 8B1): enables, ISS
- atp8a1 (ATPase, aminophospholipid transporter (APLT), class I, type 8A, member 1): enables, IEA

GO term: phosphatidylserine flippase activity
Catalysis of the movement of phosphatidylserine from the exoplasmic to the cytosolic leaflet of a membrane, using energy from the hydrolysis of ATP.
Identifier: GO:0140346
Synonyms: phosphatidylserine flippase activity (exoplasmic to cytosolic leaflet)
Parent terms: is a aminophospholipid flippase activity; is a glycerophospholipid flippase activity
